# Norfloxacin

Organism: Homo sapiens
Source: Harmonizome dataset HMDB Metabolites of Enzymes
Set type: metabolite
Association: protein-metabolite associations by manual literature curation
Measurement: association by literature curation

A quinolinemonocarboxylic acid with broad-spectrum antibacterial activity against most gram-negative and gram-positive bacteria. Norfloxacin is bactericidal and its mode of action depends on blocking of bacterial DNA replication by binding itself to an enzyme called DNA gyrase. (Chemical Entities of Biological Interest Ontology, CHEBI_100246)

Genes (9):
CYP2A6, CYP1A1, CYP3A5, TOP2A, SLC22A5, CYP3A7, CYP3A4, SLC22A6, CYP1A2

Link: http://www.hmdb.ca/metabolites/HMDB15192
